microRNA set: Cycs
Species: Mus musculus
Database: miEAA, miRTarBase mature

microRNAs (4):
mmu-miR-5125 mmu-miR-3110-5p mmu-miR-150-5p mmu-miR-5127
